regulation of translational elongation
Aspergillus nidulans FGSC A4, Gene Ontology annotations

Any process that modulates the frequency, rate, extent or accuracy of translational elongation.

Identifier: GO:0006448
Parent terms: is a regulation of translation
Regulates: regulates translational elongation
Child terms with annotated genes: negative regulation of translational elongation (1); positive regulation of translational elongation (1); regulation of cytoplasmic translational elongation (2); regulation of translational frameshifting (1)
Aspect: biological process
Evidence codes: IEA electronic annotation

Genes annotated directly (1):
- ANIA_04315 (putative AAA family ATPase GCN20): involved in, IEA

Further genes annotated to more specific terms (4):
- ANIA_02294 (Elongator subunit ELP3)
- ANIA_04015 (Eukaryotic translation initiation factor eIF-5A)
- ANIA_10551 (Elongator subunit IKI3)
- cpcB (guanine nucleotide-binding protein subunit beta)
